Organism: Homo sapiens
Source: Harmonizome dataset GeneRIF Biological Term Annotations
Set type: biological term
Association: gene-biological term associations from literature-supported statements describing functions of genes
Measurement: association by literature curation

Genes (32):
SQSTM1, KEAP1, CHUK, NFE2L2, TOM1, EIF4EBP1, EP300, IRF1, HTT, TOLLIP, SEM1, SENP2, TNF, MYO18B, NSFL1C, PSMC5, PARK7, BNIP1, ZRANB3, MAPT, RBCK1, VCP, SNCA, RNF185, PCNA,
TRAF6, SKP2, IAPP, KRT8, IKBKG, KRT18, TP53

Gene set: polyubiquitinated
